increased cell population proliferation in myotome
Xenopus laevis, Xenbase phenotype annotations

An increased occurrence of cell population proliferation in myotome.

Identifier: XPO:0135327

Genes whose perturbation gives this phenotype (2):
- lbx1.L (ladybird homeobox 1 L homeolog): mRNA injection PMID:16339190
- lbx1.S (ladybird homeobox 1 S homeolog): mRNA injection PMID:16339190
